Organism: Gallus gallus
Source: Gene Ontology annotations
Aspect: molecular function
Evidence codes: IBA biological aspect of ancestor; IEA electronic annotation

Genes annotated directly (4):
- AQP1 (aquaporin 1): enables, IBA; IEA
- RHCG (Rh family C glycoprotein): enables, IEA
- RHBG (Rh family B glycoprotein): enables, IEA
- RHAG (Rh associated glycoprotein): enables, IEA

GO term: carbon dioxide transmembrane transporter activity
Enables the transfer of carbon dioxide (CO2) from one side of a membrane to the other.
Identifier: GO:0035379
Parent terms: is a transmembrane transporter activity
